centromeric dna binding
Homo sapiens, Harmonizome dataset GO Molecular Function Annotations 2015

Interacting selectively and non-covalently with a centromere, a region of chromosome where the spindle fibers attach during mitosis and meiosis. (Gene Ontology, GO_0019237)

Link: http://amigo.geneontology.org/amigo/term/GO:0019237
Set type: molecular function

Genes (7):
MLH3, KIF2C, CENPB, ZW10, MSH2, MSH3, CENPC
